GO term: negative regulation of insulin secretion involved in cellular response to glucose stimulus
Species: Homo sapiens
Database: Gene Ontology annotations
Description: Any process that decreases the frequency, rate or extent of the regulated release of insulin that contributes to the response of a cell to glucose.
Identifier: GO:0061179
Synonyms: negative regulation of insulin secretion involved in cellular response to glucose
Parent terms: is a negative regulation of insulin secretion; is a negative regulation of response to stimulus; is a regulation of insulin secretion involved in cellular response to glucose stimulus
Regulates: negatively regulates insulin secretion involved in cellular response to glucose stimulus
Aspect: biological process
Evidence codes: IDA direct assay; IEA electronic annotation; IMP mutant phenotype; ISS sequence or structural similarity

Genes annotated directly (8):
- ADRA2A (adrenoceptor alpha 2A): involved in, IMP PMID:19965390; IEA
- EPHA5 (EPH receptor A5): involved in, ISS
- JAGN1 (jagunal vesicle mediated transporter 1): involved in, IEA
- KLF7 (KLF transcription factor 7): involved in, IMP PMID:16339272
- NMU (neuromedin U): involved in, IDA (occurs in type B pancreatic cell) PMID:33857254
- PDE8B (phosphodiesterase 8B): involved in, IEA
- PIM3 (Pim-3 proto-oncogene, serine/threonine kinase): involved in, ISS; IEA
- UCP2 (uncoupling protein 2): involved in, IEA
